Organism: Canis lupus familiaris
Source: Gene Ontology annotations
Aspect: biological process
Evidence codes: IEA electronic annotation

Genes annotated directly (3):
- LETM1 (leucine zipper and EF-hand containing transmembrane protein 1): involved in, IEA
- MICU1 (mitochondrial calcium uptake 1): involved in, IEA
- SLC25A23 (solute carrier family 25 member 23): involved in, IEA

GO term: regulation of cellular hyperosmotic salinity response
Any process that modulates the frequency, rate or extent of cellular hyperosmotic salinity response.
Identifier: GO:1900069
Synonyms: regulation of cellular response to hyperosmotic salt stress
Parent terms: is a regulation of cellular response to osmotic stress; is a regulation of response to salt stress
Regulates: regulates cellular hyperosmotic salinity response
